Therapeutic Target Database, successful target

Drugs by highest clinical status
Approved: Oxamniquine (modulator)


Target: Schistosoma Deoxyribonucleic acid (Schist DNA)
